negative regulation of creatine transmembrane transporter activity (GO:1905408)
Mus musculus, miEAA, GO Annotations indirect mature

microRNAs (5):
- mmu-miR-26a-5p
- mmu-miR-155-5p
- mmu-miR-17-5p
- mmu-miR-20a-5p
- mmu-miR-223-3p
